beta-N-acetylglucosaminylglycopeptide beta-1,4-galactosyltransferase activity
Mus musculus, Gene Ontology annotations

Catalysis of the reaction: UDP-galactose + N-acetyl-beta-D-glucosaminylglycopeptide = UDP + beta-D-galactosyl-(1->4)-N-acetyl-beta-D-glucosaminylglycopeptide.

Identifier: GO:0003831
Parent terms: is a UDP-galactosyltransferase activity
Aspect: molecular function
Evidence codes: EXP inferred from experiment; IBA biological aspect of ancestor; IDA direct assay; IEA electronic annotation; IMP mutant phenotype; ISO sequence orthology; ISS sequence or structural similarity

Genes annotated directly (6):
- B4galt1 (UDP-Gal:betaGlcNAc beta 1,4- galactosyltransferase, polypeptide 1): enables, IMP (occurs in erythrocyte) PMID:10381349; IMP PMID:11900463; IMP PMID:9013935; IMP (occurs in liver) PMID:9155011; 10 more
- B4galt2 (UDP-Gal:betaGlcNAc beta 1,4- galactosyltransferase, polypeptide 2): enables, IEA; ISS; ISO
- B4galt3 (UDP-Gal:betaGlcNAc beta 1,4-galactosyltransferase, polypeptide 3): enables, IEA; ISS; ISO
- B4galt4 (UDP-Gal:betaGlcNAc beta 1,4-galactosyltransferase, polypeptide 4): enables, IEA
- B4galt7 (beta-1,4-galactosyltransferase 7): enables, IEA; ISO
- Wdfy3 (WD repeat and FYVE domain containing 3): enables, IDA PMID:9108238
